Transcription factor: ETS1 (ETS proto-oncogene 1, transcription factor)
Species: Homo sapiens
Database: DoRothEA
Confidence scale: A (highest, curated) to E (lowest, predicted from motifs or co-expression)

Confidence A, negative mode of regulation (8):
IL2 TIMP1 TERT TRB NDRG1 MDM2 TBXAS1 BAX

Confidence A, positive mode of regulation (137):
- ABCB1 (ATP binding cassette subfamily B member 1)
- ABCC1 (ATP binding cassette subfamily C member 1 (ABCC1 blood group))
- ANGPT2 (angiopoietin 2)
- ANPEP (alanyl aminopeptidase, membrane)
- ASAP1 (ArfGAP with SH3 domain, ankyrin repeat and PH domain 1)
- ATP2A3 (ATPase sarcoplasmic/endoplasmic reticulum Ca2+ transporting 3)
- ATP5F1B (ATP synthase F1 subunit beta)
- ATXN2 (ataxin 2)
- B3GAT3 (beta-1,3-glucuronyltransferase 3)
- BCL2 (BCL2 apoptosis regulator)
- BID (BH3 interacting domain death agonist)
- BIRC2 (baculoviral IAP repeat containing 2)
- BMP4 (bone morphogenetic protein 4)
- CASP8 (caspase 8)
- CCND1 (cyclin D1)
- CD3D (CD3 delta subunit of T-cell receptor complex)
- CD4 (CD4 molecule)
- CD5 (CD5 molecule)
- CD53 (CD53 molecule)
- CD6 (CD6 molecule)
- CD8A (CD8 subunit alpha)
- CDC37 (cell division cycle 37, HSP90 cochaperone)
- CDH13 (cadherin 13)
- CDK11A (cyclin dependent kinase 11A)
- CDK4 (cyclin dependent kinase 4)
- CDKN1A (cyclin dependent kinase inhibitor 1A)
- CDKN1B (cyclin dependent kinase inhibitor 1B)
- CDKN2A (cyclin dependent kinase inhibitor 2A)
- CHUK (component of inhibitor of nuclear factor kappa B kinase complex)
- CIP2A (cellular inhibitor of PP2A)
- COL1A1 (collagen type I alpha 1 chain)
- COPS2 (COP9 signalosome subunit 2)
- COX4I1 (cytochrome c oxidase subunit 4I1)
- CSF2 (colony stimulating factor 2)
- CSF3R (colony stimulating factor 3 receptor)
- CSNK2A1 (casein kinase 2 alpha 1)
- CSNK2A2 (casein kinase 2 alpha 2)
- CSNK2B (casein kinase 2 beta)
- CTSB (cathepsin B)
- CXCR4 (C-X-C motif chemokine receptor 4)
- DAD1 (defender against cell death 1)
- DNTT (DNA nucleotidylexotransferase)
- DUSP6 (dual specificity phosphatase 6)
- ECE1 (endothelin converting enzyme 1)
- EGR1 (early growth response 1)
- EGR2 (early growth response 2)
- EMSY (EMSY transcriptional repressor, BRCA2 interacting)
- ERG (ETS transcription factor ERG)
- ETS2 (ETS proto-oncogene 2, transcription factor)
- ETV4 (ETS variant transcription factor 4)
- F13A1 (coagulation factor XIII A chain)
- FAS (Fas cell surface death receptor)
- FASLG (Fas ligand)
- FGFBP1 (fibroblast growth factor binding protein 1)
- FLI1 (Fli-1 proto-oncogene, ETS transcription factor)
- FLT1 (fms related receptor tyrosine kinase 1)
- FOS (Fos proto-oncogene, AP-1 transcription factor subunit)
- FOSL1 (FOS like 1, AP-1 transcription factor subunit)
- FOXD1 (forkhead box D1)
- GABPA (GA binding protein transcription factor subunit alpha)
- GP5 (glycoprotein V platelet)
- GP6 (glycoprotein VI platelet)
- GP9 (glycoprotein IX platelet)
- GRPR (gastrin releasing peptide receptor)
- GZMB (granzyme B)
- HMOX1 (heme oxygenase 1)
- HPGD (15-hydroxyprostaglandin dehydrogenase)
- IER5 (immediate early response 5)
- IL10 (interleukin 10)
- IL12B (interleukin 12B)
- IL2RB (interleukin 2 receptor subunit beta)
- IL3 (interleukin 3)
- IL5 (interleukin 5)
- ITGA4 (integrin subunit alpha 4)
- ITGA5 (integrin subunit alpha 5)
- ITGB3 (integrin subunit beta 3)
- JAK3 (Janus kinase 3)
- LCK (LCK proto-oncogene, Src family tyrosine kinase)
- LCP1 (lymphocyte cytosolic protein 1)
- LTB (lymphotoxin beta)
- LTF (lactotransferrin)
- MCL1 (MCL1 apoptosis regulator, BCL2 family member)
- MET (MET proto-oncogene, receptor tyrosine kinase)
- MGAT5 (alpha-1,6-mannosylglycoprotein 6-beta-N-acetylglucosaminyltransferase)
- MGAT5B (alpha-1,6-mannosylglycoprotein 6-beta-N-acetylglucosaminyltransferase B)
- MMP1 (matrix metallopeptidase 1)
- MMP13 (matrix metallopeptidase 13)
- MMP2 (matrix metallopeptidase 2)
- MMP3 (matrix metallopeptidase 3)
- MMP9 (matrix metallopeptidase 9)
- MPL (MPL proto-oncogene, thrombopoietin receptor)
- MYB (MYB proto-oncogene, transcription factor)
- NFKB1 (nuclear factor kappa B subunit 1)
- NOS3 (nitric oxide synthase 3)
- NRP1 (neuropilin 1)
- OAS2 (2'-5'-oligoadenylate synthetase 2)
- PARP1 (poly(ADP-ribose) polymerase 1)
- PCSK6 (proprotein convertase subtilisin/kexin type 6)
- PF4 (platelet factor 4)
- PLAU (plasminogen activator, urokinase)
- POLD1 (DNA polymerase delta 1, catalytic subunit)
- POR (cytochrome p450 oxidoreductase)
- PRL (prolactin)
- PSEN1 (presenilin 1)
- PTGS2 (prostaglandin-endoperoxide synthase 2)
- PTHLH (parathyroid hormone like hormone)
- PTPA (protein phosphatase 2 phosphatase activator)
- RAD51 (RAD51 recombinase)
- RUNX1 (RUNX family transcription factor 1)
- SLC19A1 (solute carrier family 19 member 1)
- SLC26A3 (solute carrier family 26 member 3)
- SMAD4 (SMAD family member 4)
- SOCS1 (suppressor of cytokine signaling 1)
- SPRY2 (sprouty RTK signaling antagonist 2)
- SURF1 (SURF1 cytochrome c oxidase assembly factor)
- TAF12 (TATA-box binding protein associated factor 12)
- TBXA2R (thromboxane A2 receptor)
- TCEAL1 (transcription elongation factor A like 1)
- TFAP2A (transcription factor AP-2 alpha)
- TFRC (transferrin receptor)
- TGFBR2 (transforming growth factor beta receptor 2)
- THBS1 (thrombospondin 1)
- TNC (tenascin C)
- TNF (tumor necrosis factor)
- TNFRSF10A (TNF receptor superfamily member 10a)
- TNFRSF10B (TNF receptor superfamily member 10b)
- TNFRSF8 (TNF receptor superfamily member 8)
- TNFSF14 (TNF superfamily member 14)
- TOM1 (target of myb1 membrane trafficking protein)
- TP53 (tumor protein p53)
- TRA (T cell receptor alpha locus)
- TTYH3 (tweety family member 3)
- VEGFA (vascular endothelial growth factor A)
- VWF (von Willebrand factor)
- WAS (WASP actin nucleation promoting factor)
- WT1 (WT1 transcription factor)
- ZNF175 (zinc finger protein 175)
